Organism: Homo sapiens
Source: Enrichr library DisGeNET
Set type: genes associated with a disease
Resource: https://www.disgenet.org

Genes (14):
MTOR MIR26A1 ZNF613 FGFR2 PTEN ERBB2 SHARPIN PIGH ELMO1 HIF1A ADGRE2 CDK4 SLCO1B1 MUC1

Gene list: Oestrogen receptor positive breast cancer
